# leukodystrophy, hypomyelinating, 2

Organism: Homo sapiens
Source: GenCC gene-disease validity submissions

Genes (1):
- GJC2 (gap junction protein gamma 2): definitive (autosomal recessive, Ambry Genetics); definitive (autosomal recessive, ClinGen) PMID:12805295 PMID:15192806; strong (autosomal recessive, Labcorp Genetics (formerly Invitae)) PMID:18094336 PMID:26354221; supportive (autosomal recessive, Orphanet) PMID:22669416 PMID:24374284; 2 more

Identifier: MONDO:0012125
